Set: COGNITIVE ABILITY, YEARS OF EDUCATIONAL ATTAINMENT OR SCHIZOPHRENIA (PLEIOTROPY)
Species: Homo sapiens
Database: Enrichr library GWAS Catalog 2025
Set type: genes mapped to variants associated with a trait
Resource: https://www.ebi.ac.uk/gwas

Genes (156):
CAMK1D, PCDH17, RAPGEF4, STAU1, IGSF9B, ZFTRAF1, SDCCAG8, PRKD1, MSRA, DNAJB4, STAG1, SHMT2, HCN1, TSNARE1, ZNF823, FBXL17, RRN3, SLC4A10, FAT3, SH3RF1, AKAP6, SPRED2, CYB561D1, NEGR1, AP2B1,
DENND4A, APBA1, IGSF11, ITIH1, AS3MT, NDE1, MAML2, PCNX1, NUP205, DCAF1, BCAR3, ZNF365, GAS7, SLC39A8, MPHOSPH9, FOXO3, NFIB, DPYD, NRGN, DENND6B, EFNA5, SH2B1, RGS6, HAT1, VPS45,
GLCCI1, NDUFAF2, ATXN1, CDH13, CACNA1I, CELF4, MAD1L1, PDXDC1, GRIN2A, SHANK3, FXR1, EPN2, RBM23, CACNA1C, FURIN, EXOC4, TET2, IMMP2L, ESR2, TMEM26, LPCAT4, ZNF804A, CPEB1, RAB11FIP5, GALNT10,
RPS26, ZSCAN2, IP6K3, PRPF40B, MAP4, AMBRA1, DRD2, PTPRN2, IRX3, FOXP2, LRP1B, SF3B1, CTNNA3, DENND5B, FOXO6, EPHA5, CARMIL1, ERLIN1, MAML3, BARHL2, MED26, TGFBRAP1, LRRN2, BACE2, SNAP91,
SMPD3, SAMD9, DCC, BCL11A, LACC1, CHRNA3, ZEB2, SPHKAP, BNIP3L, FTCDNL1, GPC5, ZNF638, MSANTD1, NPC1, TEAD1, RAP1A, BRD3, PPP1R16B, KATNAL2, SORCS3, CALN1, GPM6A, NUDCD1, SEH1L, MRTFA,
SEMA6D, THOC7, BNIP3, TTLL11, TCF4, FARP1, GIGYF2, LINGO1, RBM6, COA8, ATP2A2, PDIA6, PPID, SNX29, NTM, CADM2, KLC1, FOXP1, TAOK2, ATF7IP, CNTN4, FUT9, CACNB2, MAPK1IP1L, BBX,
RARG, NCAM1, GRM3, DUSP10, NRXN1, CYP2D7
